Relations of Homo sapiens ZFP36L1 in MSigDB transcription factor motif sets, through Pathway Commons

ZFP36L1 has its expression controlled by ATF3; CEBPA; CEBPB; EGR1; EGR2; EGR3; ESR1; HAND1; HNF1A; HOXA4; IRF7; JUN; LEF1; MAX [PMID 12747840]; MAZ; MYC [PMID 12747840]; MYOG; PBX1; PITX2; POU2F1; PTF1A; REPIN1; RFX1; RORA; SP1.
ZFP36L1 has its expression controlled by SREBF1; TAL1; TBP; TCF3; TCF4; TFAP2A; VSX1; ZIC2.